Gene set: bmpr2
Species: Homo sapiens
Database: Harmonizome dataset GeneRIF Biological Term Annotations
Description: bone morphogenetic protein receptor, type II (serine/threonine kinase). This gene encodes a member of the bone morphogenetic protein (BMP) receptor family of transmembrane serine/threonine kinases. The ligands of this receptor are BMPs, which are members of the TGF-beta superfamily. BMPs are involved in endochondral bone formation and embryogenesis. These proteins transduce their signals through the formation of heteromeric complexes of two different types of serine (threonine) kinase receptors: type I receptors of about 50-55 kD and type II receptors of about 70-80 kD. Type II receptors bind ligands in the absence of type I receptors, but they require their respective type I receptors for signaling, whereas type I receptors require their respective type II receptors for ligand binding. Mutations in this gene have been associated with primary pulmonary hypertension, both familial and fenfluramine-associated, and with pulmonary venoocclusive disease. [provided by RefSeq, Jul 2008] (NCBI Entrez Gene Database, 659)
Set type: biological term
Association: gene-biological term associations from literature-supported statements describing functions of genes
Measurement: association by literature curation

Genes (26):
MIR31, BMPR2, BMPR1A, CSF2, BMPR1B, PTGIS, ACVR1, BMP2, XIAP, TNC, APLN, MIR17HG, SLC6A4, TGFB1, HSPB8, EDN1, MIR100, SMAD1, GDF5, HTATIP2, PPARG, CCNT1, CTNNB1, SMAD4, ACVRL1,
SMAD5
